Organism: Homo sapiens
Source: Alliance of Genome Resources disease annotations
Evidence codes: IEA electronic annotation

Associated genes (4):
- ACVR2A (activin A receptor type 2A): implicated via orthology, IEA based on Acvr2a (Mmu)
- MAPK1 (mitogen-activated protein kinase 1): implicated via orthology, IEA based on Mapk1 (Mmu)
- SOX11 (SRY-box transcription factor 11): implicated via orthology, IEA based on Sox11 (Mmu)
- TFRC (transferrin receptor): implicated via orthology, IEA based on Tfrc (Mmu)

Further genes annotated to more specific terms (5):
COL11A2 MYMK MYMX RBM10 TGDS

Disease: Weissenbacher-Zweymuller syndrome
An osteochondrodysplasia that results in shortened long bones and distinct facial abnormalities.
Identifier: DOID:4258
Synonyms: cleft palate 1; glossoptosis, micrognathia, and cleft palate; Piere-Robin syndrome; Pierre Robin's Sequence; Pierre Robin malformation; Pierre Robin Sequence
Parent terms: is a syndrome; is a osteochondrodysplasia; is a Jaw Abnormalities
Child terms with annotated genes: Carey-Fineman-Ziter syndrome (2); otospondylomegaepiphyseal dysplasia, autosomal dominant (1); Catel Manzke syndrome (1); TARP syndrome (1)
